# MP_INCREASED_LY6C_HIGH_MONOCYTE_NUMBER

Organism: Mus musculus
Source: MSigDB 2026.2.Mm, Mammalian Phenotype Ontology

increase in the number of monocytes that express high levels of Ly6C and low MHC class II that represent a subset of circulating inflammatory monocytes that are recruited to infected or inflamed tissues

Members (11):
Trappc9, Trim31, Stim1, Ticam1, Adm2, N4bp1, Cog6, Herc1, Clpp, Cxcr2, Bach2

Exact source: MP:0013022
